microRNA set: Itfg1
Species: Mus musculus
Database: miEAA, miRTarBase mature

microRNAs (2):
- mmu-miR-340-5p
- mmu-miR-297a-5p
